Set: ubiquitin conjugating enzyme activity (GO:0061631)
Species: Caenorhabditis elegans
Database: WormEnrichr library GO Molecular Function AutoRIF
Set type: genes linked to the term through PubMed papers that mention both

Genes (26):
C25G6.3, cki-1, cye-1, daf-16, efl-1, eor-1, gei-17, glr-1, hsf-1, let-70, lig-4, lin-35, nhr-67, nob-1, pha-1, pha-4, set-16, smo-1, tbx-2, tbx-37, tbx-38, ubc-18, ubc-25, ubc-9, ulp-1,
wwp-1
